Transcription factor: ZNF804B (zinc finger protein 804B)
Species: Homo sapiens
Database: ChEA3 tissue library, skin
Content: genes co-expressed with the factor in samples of this tissue

Co-expressed genes (300):
OR2J3, VNN3P, WDR87, KLHL1, NOX3, FMO11P, TDRD15, DDX4, SPACA1, DEFB125, ADGRG4, RP11-241F15.3, MTND5P35, RP11-287F9.1, MTND6P16, LRTM3, RP11-749H20.3, OR51C1, AP002962.1, FCRL5, RP11-1217F2.17, OR5W2, DELEC1, TRAPPC3L, RP11-769N22.2,
MTND5P24, HTN3, TRIM53BP, CYP46A1, MTND5P7, XKR3, MTND6P17, RP11-526A4.1, ARHGAP15, RPS4XP5, MTND2P33, HTN1, TBC1D32, SMIM21, RP3-474G15.1, ZSCAN30, RP11-107P7.2, OR4L1, CCDC169, CYLC1, WFDC11, TBC1D8B, OR4A14P, FMO10P, MTND6P19,
KCNE4, ZDHHC15, TLK1P1, AC008565.1, FBXO15, NDUFA12P1, PACRGL, ATP5F1AP10, RP11-399D15.1, RP3-399J4.4, MTND4P31, KCNV1, OR4B1, MTND5P33, TOPAZ1, ANKRD36BP2, KCNK18, OR51T1, RP6-22P16.1, TRIM22, AC113618.2, MTCO3P39, GRAMD4P3, MTND5P17, OR2AL1P,
TMEM212, CCDC122, NXNL2, CST9LP1, LRRC53, REXO1L1P, RPL12P22, NEDD4, OR12D2, OR4A18P, CTB-95D12.1, SEC63P2, ASTN2, ZPBP, ASB4, SPTLC3, INTU, TRIM49D1, MAGEB4, GABRR3, ANKRD20A10P, MTCO3P10, MTND2P4, ADAM32, RP11-1267H10.4,
RP11-342F21.1, SLFN12L, C18orf63, MIPOL1, LRRC72, RP11-108N13.1, MTND6P9, CSMD3, AC016561.1, SLC7A13, TMEM182, PHOX2B, IQCF3, MTND2P5, SPP2, RP11-47I22.4, YIPF7, OR6Q1, SULT1B1, OR10Z1, SLC35G3, PDZRN4, SCD5, RP11-430C1.2, AGGF1P5,
SPZ1, AC019178.3, OTOR, SLC10A5P1, C1orf185, ZNF840P, OR6C76, CFAP69, CBLN4, FRK, RP11-338N12.1, RP11-478B9.2, RP4-566D2.1, RP11-3D23.1, SERPINA7, F13B, RP11-304C16.3, MAB21L3, STARD8, CCDC144A, CTXN2, RP11-715F3.1, OR10H4, AMBN, RP11-483E23.9,
CYLC2, OR52K2, OR1L1, LTV1P1, CTC-311G1.1, OR1A2, MYLK3, OR4C16, VN1R31P, RP11-84O12.3, OR11A1, RP11-273P3.1, OR4F6, OR52E7P, VN1R92P, SRRM1P2, RP11-225N10.3, SLC25A31, PRPS1P1, UGT2B27P, TPH2, HMGB3P5, OR2A2, RP1-60G11.1, AGGF1P10,
RP11-738O11.9, NF1P1, MTCO2P18, TRIM60P13, MTND6P10, RP13-157F18.2, RP11-342M3.2, MTND4P5, TEX47, AGGF1P9, MTND6P15, MTND5P6, OR4D2, SGO1P1, RP11-618I10.1, KPNA5, SRRM1P3, POTEC, FMR1NB, OR4X1, VN1R90P, RPS6P23, OR4K13, MTND5P31, SKINT1L,
OR4K14, VN1R110P, MBL2, MTCO3P45, RP11-132E11.4, MTND6P11, AC009091.1, GABRG1, RP11-104D21.2, RPL6P8, MTCYBP12, ISCA1P2, BCO2, SOD2, RP11-68D16.2, IZUMO3, HORMAD2, MTCO2P7, RP11-305A4.5, MTND6P12, TRIM60P15, CLEC6A, ATP9B, MTCYBP9, MTND6P25,
PAICSP7, LDHAL6CP, ASB17, OR5BC1P, LHX8, OR10K1, LARP1BP2, ZNF480, CENPUP1, AL022344.2, FSIP2, GTF2IP2, OTC, CCDC172, RP11-72M10.5, RP11-163O19.16, RP11-61D1.3, GPRC6A, OOSP1, OR4G3P, LCN8, RP11-22C8.1, RP11-185H22.1, RP11-231I13.2, MTATP6P18,
CCDC34P1, AL672296.1, SLC6A5, RP1-107N3.1, SLC17A6, XRCC2, CNTN6, RP11-496D1.2, OR10P1, MTCO3P4, RP11-1217F2.22, MTND6P5, ATP10B, HNRNPA3P13, AC092646.1, SPINK9, KMO, SEMG1, OR5AP1P, MTND6P8, WDR95P, RP3-521E19.3, GOT1L1, RP11-355B11.1, OR1A1,
OR10X1, RP5-837O21.2, RPL36AP35, TPRXL, EPB41L4A, RP11-81B23.1, RP11-359P18.7, OR6C71P, OR51F2, ZNF37A, UQCRBP3, RP11-950K24.2, OR5L2, SRD5A1, OR5BN1P, VN1R8P, AC007204.3, RP11-963H1.1, BMI1P1, ADCYAP1, GTF3AP6, OR5H2, MTND5P16, OR2G3, SSMEM1
